Set: arhgef12
Organism: Homo sapiens
Source: Harmonizome dataset GeneRIF Biological Term Annotations
Set type: biological term
Association: gene-biological term associations from literature-supported statements describing functions of genes
Measurement: association by literature curation
Rho guanine nucleotide exchange factor (GEF) 12. Rho GTPases play a fundamental role in numerous cellular processes that are initiated by extracellular stimuli working through G protein-coupled receptors. The encoded protein may form a complex with G proteins and stimulate Rho-dependent signals. This protein has been observed to form a myeloid/lymphoid fusion partner in acute myeloid leukemia. Three transcript variants encoding different isoforms have been found for this gene. [provided by RefSeq, Jul 2014] (NCBI Entrez Gene Database, 23365)

Genes (2):
ARHGEF12, ICAM1
